cloacal septation
Homo sapiens, Gene Ontology annotations

The separation of the single opening of the digestive, urinary, and reproductive tracts, the cloaca, into multiple isolated openings during development.

Identifier: GO:0060197
Synonyms: cloaca septation
Parent terms: is a tube morphogenesis; part of cloaca development
Aspect: biological process
Evidence codes: IEP expression pattern

Genes annotated directly (1):
- WNT11 (Wnt family member 11): involved in, IEP PMID:9757009
